PAX1 (paired box 1)
Homo sapiens, ChEA3 tissue library, muscle

Content: genes co-expressed with the factor in samples of this tissue

Co-expressed genes (300):
SLC22A9, GSTM2, ANKRD20A19P, TRIM41, PGBD4, MYORG, OPRK1, ETFB, GSTT4, GRM2, SEC63P2, RP11-350G24.2, NIFKP4, SLC6A5, TMEM182, L2HGDH, RP11-809N8.5, SV2B, WWP1P1, ABC7-42418200C9.1, PPIAL4G, CNDP1, LOXHD1, SLC38A11, STARD8,
RPGRIP1, MIR9-1HG, GOLGA8J, MINAR2, CES3, PNPLA4, FBXO48, FFAR2, GADL1, FABP5P3, RGMA, RPS3AP46, ASPA, DIPK2B, MED9, ADI1, FAM110D, CBFA2T3, CHST5, OR8B5P, HOOK2, BNIP3P41, GP2, GABRR3, PTGR2,
KB-1980E6.2, ESAM, GOLGA6A, HAUS6P2, OR9Q1, AJAP1, TDRD15, ELAVL3, AMER2, GIMAP1, ADAM2, RAB6C-AS1, RP11-166J5.1, GPIHBP1, GABRG1, PPIL6, MGAT4D, ADGRG4, BDH1, AC091493.1, HSPA12B, RP11-64B16.2, PAK1, CFHR5, AC105342.1,
SYPL2, SLC18A1, RP11-698E18.1, AKR1B10P2, AC008565.1, FAM76A, PMP2, SAGE4P, RP11-680E19.1, GOLGA8CP, IL5RA, RPS6KL1, KCNA2, TIMM50, SRRM4, ICAM2, OTP, KANK3, CCDC73, ACADSB, REX1BD, METTL21A, SH2D3C, CD3G, KIAA1210,
FOXD4L5, MT-ATP8, GS1-54N10.1, MAMSTR, ADAM7, RP1-274L7.4, CDH7, VN1R7P, SLC17A6, CELF4, ZNF355P, ACSM2B, SOX7, MS4A2, DNAJA4, ST18, RP11-341D18.2, KRTAP5-4, CYCSP35, DACH2, SERPINI2, TEDDM1, MUC7, MORC1, PRKACA,
RILPL1, RP3-428A13.1, ARHGEF15, ASB12, DLGAP2, HNF1B, MRPS5, SCML4, MRE11P1, FXYD1, RP11-574M7.1, PCSK5, S100A1, OPRM1, KMO, BCL6B, RP11-189G24.2, TOGARAM2, ASB4, ANKRD30BP2, DCAF4L2, IMPA2, SULT1A1, CARNS1, DYNLL2,
PON3, DMTN, USP17L11, ST8SIA3, FAM124B, ABCC13, ANKRD20A8P, GRM5, ZNF72BP, SCN1B, COL6A5, ABCA17P, MRO, NPAS3, RNF17, MTHFD2P1, TCF15, ACTR3BP2, GRAMD4P3, PTGES3L, OR4F17, ROCK1P1, MT-ATP6, LRTM3, RP4-791C19.1,
CFHR4, PIWIL1, RP11-626K17.5, ADAM18, ARX, SALL1P1, CHDH, CTD-2014N11.2, TOPAZ1, ELAVL4, DNAH8, OR4A14P, GPR35, TTC7B, SBK1, KSR2, MACROD1, KLHL32, OPN5, FAM78B, ZNF101P1, RAD51AP2, HHLA1, SLC9A4, BAGE2,
TENT5D, CLEC9A, OR2H1, CYSLTR1, PHKBP1, ARHGAP42P5, CDC27P1, ANKRD20A3P, SLC15A5, OR11A1, RP11-241F15.3, TCP10L3, GPR12, SPATA31D5P, TMCO5A, ZNF804B, TNFRSF13C, CACNG1, COX6A2, BAG1, C18orf63, NDUFA9, OPA3, ZNF519P1, TAF1L,
AC255361.1, SNRNP35, INO80C, TTLL5, TMPRSS3, ZNF784, KCNA7, NUDT9, RP1-34L19.1, HOXC10, CH17-125A10.1, TESPA1, CDC27P3, SMDT1, C4orf36, RP11-342F21.1, CNBD2, SNTG1, PABPC1P12, UGT8, SDHC, CCR4, ABCC12, DSG4, SKINT1L,
USF2, RASD2, MAB21L3, SLAMF7, GRIN2B, TBR1, PPM1J, FGF13, SUOX, PARP15, PAX5, CHIAP2, DSCAM, LBX1, REXO1L1P, FUT1, SH2B2, TMEM143, OR12D3, SLCO1B1, GRM4, RP11-557C9.1, RNF125, HTN1, C1orf141,
MAP6D1, LDHAL6CP, ST8SIA5, MT-ND3, QDPR, PARP6, C2orf69P3, SLCO1A2, AC018717.2, C6orf136, RNASE9, SLITRK2, ZSCAN30, PAK3, HLA-DQA1, COX4I2, CCDC28B, UBTFL9, MC2R, G6PC2, RP11-629F19.1, DRC8, SLC2A5, SOX18, ANKRD31
